# coronin-1A deficiency

Organism: Saccharomyces cerevisiae S288C
Source: Alliance of Genome Resources disease annotations
Evidence codes: IEA electronic annotation

A severe combined immunodeficiency that is an actin regulator when mutated results in SCID through inhibition of thymic egress of mature thymocytes into peripheral lymphoid organs.

Associated genes (1):
- CRN1 (coronin): implicated via orthology, IEA based on CORO1A (Hsa)

Identifier: DOID:0060019
Synonyms: CORO1A-RELATED CONDITION; IMD8; immunodeficiency 8; immunodeficiency-8 with lymphoproliferation; SEVERE COMBINED IMMUNODEFICIENCY DUE TO CORO1A DEFICIENCY
Parent terms: is a severe combined immunodeficiency
